Organism: Homo sapiens
Source: ChEA3 tissue library, liver
Content: genes co-expressed with the factor in samples of this tissue

Co-expressed genes (300):
SZT2, SPEN, SPDYE16, NCOA2, TNRC6B, POU2F1, LCLAT1, USF3, VPS13D, CREBBP, ARID1A, EP300, HNRNPA1P54, ZNF445, FRK, CCDC125, KANSL1, LDLRAD4, ZNF562, CYB5R5, SRCAP, AC012513.4, DEPDC5, TYRO3P, RNF213,
NDUFA3P2, IQSEC1, VPS13B, ZNF652, KMT2D, ZBTB37, EHMT1, ZNF264, MPV17L, SLC25A6P3, RP11-8L18.3, POLR2J3, RAD54L2, ANKHD1, ALMS1, FBXW12, MAGI3, SPG11, KMT2C, ADAMTSL3, ZKSCAN3, SLFNL1, NUTM2B, DNAH1, SPDYE3,
ZNF407, SIK2, ATXN3, HECTD4, ZBTB20, SHPRH, ASTN2, ZNF609, KIAA1671, RASEF, HEMK1, INTU, AL023806.1, UBN2, ZC3H4, SRCIN1, ARID1B, INSR, NOPCHAP1, UNC80, RP11-216M21.1, MDN1, AKT2, ZNF354B, PSMD10P1,
RALGAPA2, DOP1A, ARHGAP35, SETBP1, RP11-188C12.2, MRTFB, SHISA9, PHLPP1, ZNF471, ZBTB8B, AP3B2, MAVS, ERVFRD-1, KAT6A, GOLGA2P5, SFT2D2, CRY2, MTND5P19, B4GALNT2, NIPBL, ATXN1, NBPF12, RSKR, NEDD4, SULT1B1,
ERVW-1, ZNF236, RP11-124L9.2, RP1-76C18.1, ZC3H11D, RP11-10O17.1, HLA-DQA1, AKAP9, SPATA31G1, FAM193A, ATXN7, PPARA, RPL7L1P3, RP11-114M5.1, PATJ, PHACTR4, PHC3, ITPR2, NPIPB4, CICP14, HTT, PPP1R12B, PEX26, APOL4, CHD7,
ZNF26, TET3, ATP9B, POLE, ATXN2, FAM228B, ATRN, NHLRC2, ACACB, UVSSA, CDC42EP3P1, BMP2KL, FBXL20, SETD2, LRRTM4, FGF13, GADL1, RP11-216N14.7, BRWD1, SORBS2, XPNPEP3, EP400P1, KLF15, HTN1, RP11-455G16.1,
ZNF37BP, ZBED6, GARRE1, MYO18A, SLC60A2, ADGB, GABPB2, ATXN7L1, ZNF493, ARF1P2, FEM1A, SPDYE2, FSIP2, PSD4, MIPOL1, BPTF, LRP5, TOR1AIP2, GOSR1, PDE3B, GPLD1, PRR14L, LRP6, RPRD2, SYT2,
ABCC9, NBPF9, STAG3, UBR2, CLDN20, KNOP1P2, SLC2A3P1, SIK3, AC010970.2, ZKSCAN1, TIGD1, KPNA5, NHSL1, ZNF507, RP11-124L9.1, TMEM182, ZNF252P, ANKRD17, CCDC122, SLC22A25, AFF1, PIK3R1, TMEM212, SLC30A10, PGBD4,
CRIPTOP5, RP11-1394O16.1, RP11-420A21.1, TBC1D8B, TAS2R30, AR, DNHD1, ZNF397, AC008686.1, SF3A3P1, SCUBE1, CTC-209L16.1, BLTP1, DDI2, GRAMD4P3, SAG, PER2, CHCHD4P5, MAST4, CDK12, POU5F1P5, ZNF592, ZSCAN30, CHD6, ZNF527,
ADAM32, ARGFXP2, HNRNPA1P15, SLC35E3, RC3H1, MDM4, GYG2P1, RP11-823P9.3, ZXDC, SLC25A39P1, ZNF91, CSPG4P12, TNRC6A, POM121L6P, PPARGC1B, PHF3, HNRNPH1P1, PLXNB1, OPHN1, MKRN5P, HNF4A, MGRN1, PCDHA4, CAP2P1, BIRC6,
F5, AGPAT3, NFIC, RP11-1007J8.1, MED13, ACSF3, GSG1, PHIP, SPDYE10, ZDHHC15, REV3L, RBM28, RP11-274B21.1, ZSWIM1, RP11-797H7.1, SARM1, RP11-731D1.1, AC003989.4, ORC4, RPAP2, PIK3C2G, ZNF638, NF1, FRRS1, ABCC6,
MTND1P32, VPS13C, ZBTB16, PASK, STK33, ZNF8, ZNF646, OR7E128P, POU5F2, AC008072.1, CLMN, NBPF19, SRP72P2, XYLB, STARD8, TBC1D24, LLNLR-304A6.2, LARGE1, HIVEP1, ASH1L, TBCK, NUTM2G, BCAS3, LDHAL6CP, ZNF782

Transcription factor: RREB1 (ras responsive element binding protein 1)
